(S)-2-hydroxy-acid oxidase activity
Arabidopsis thaliana, Gene Ontology annotations

Catalysis of the reaction: (S)-2-hydroxy-acid + O2 = 2-oxo acid + H2O2.

Identifier: GO:0003973
Parent terms: is a oxidoreductase activity, acting on the CH-OH group of donors, oxygen as acceptor
Child terms with annotated genes: L-lactate oxidase activity (2)
Aspect: molecular function
Evidence codes: EXP inferred from experiment; IBA biological aspect of ancestor; IEA electronic annotation

Genes annotated directly (5):
- HAOX2 (Aldolase-type TIM barrel family protein): enables, EXP PMID:24408912; IEA
- GOX3 (Aldolase-type TIM barrel family protein): enables, IEA; IBA
- GOX1 (Aldolase-type TIM barrel family protein): enables, IEA; IBA
- HAOX1 (Aldolase-type TIM barrel family protein): enables, EXP PMID:24408912; IEA
- GOX2 (Aldolase-type TIM barrel family protein): enables, EXP PMID:21828292; EXP PMID:25416784; IEA; IBA
